Organism: Mus musculus
Source: miEAA, miRWalk GO mature

microRNAs (27):
mmu-miR-425-5p mmu-miR-223-3p mmu-miR-449a-5p mmu-miR-301b-3p mmu-let-7b-5p mmu-miR-29c-3p mmu-miR-130a-3p mmu-miR-34b-5p mmu-miR-93-5p mmu-miR-7b-5p mmu-miR-124-3p mmu-miR-16-5p mmu-miR-199a-5p mmu-miR-29a-3p mmu-miR-297a-5p mmu-miR-324-3p mmu-miR-34a-5p mmu-miR-181a-5p mmu-miR-26a-5p mmu-miR-15a-5p mmu-miR-195a-5p mmu-miR-19b-3p mmu-miR-362-5p mmu-miR-149-5p mmu-miR-29b-3p
mmu-miR-210-3p mmu-miR-9-5p

microRNA set: GO0045599 negative regulation of fat cell differentiation
